sister chromatid segregation
Schizosaccharomyces pombe, Gene Ontology annotations

The cell cycle process in which sister chromatids are organized and then physically separated and apportioned to two or more sets.

Identifier: GO:0000819
Parent terms: is a chromosome organization; is a nuclear chromosome segregation
Child terms with annotated genes: mitotic sister chromatid segregation (89); sister chromatid biorientation (27); meiotic sister chromatid segregation (5)
Aspect: biological process
Evidence codes: IBA biological aspect of ancestor; IEA electronic annotation

Genes annotated directly (2):
- ark1 (aurora kinase): involved in, IEA
- top2 (DNA topoisomerase II): involved in, IBA

Further genes annotated to more specific terms (88):
- alp14 (microtubule polymerase alp14)
- alp4 (gamma tubulin complex GCP2 subunit Alp4)
- alp6 (gamma tubulin complex GCP3 subunit Alp6)
- alp7 (kinetochore-associated protein Alp7)
- apc14 (anaphase-promoting complex subunit Apc14)
- apc5 (anaphase-promoting complex platform subcomplex scaffold TPR subunit Apc5)
- ase1 (antiparallel microtubule cross-linking factor Ase1)
- ask1 (DASH complex subunit Ask1)
- bir1 (survivin Bir1)
- bub1 (protein kinase Bub1)
- bub3 (mitotic spindle checkpoint WD repeat protein Bub3)
- cam1 (calmodulin)
- cdc13 (G2/M B-type cyclin Cdc13)
- cdc2 (cyclin-dependent protein kinase Cdk1/Cdc2)
- clp1 (Cdc14 family protein phosphatase Clp1)
- cnd1 (condensin complex non-SMC subunit Cnd1)
- cnd2 (condensin complex non-SMC subunit Cnd2)
- cnd3 (condensin complex non-SMC subunit Cnd3)
- cnp1 (centromere-specific histone H3 CENP-A)
- cnp20 (centromere receptor protein cnp20)
- cnp3 (centromere protein)
- csi1 (protein Csi1)
- csm1 (microtubule-site clamp monopolin complex subunit Csm1/Pcs1)
- cut1 (separase)
- cut14 (condensin complex SMC subunit Smc2)
- cut2 (securin cut2)
- cut20 (anaphase-promoting complex platform subcomplex scaffold WD repeat subunit Apc4/Cut20)
- cut3 (condensin complex SMC subunit Smc4)
- cut4 (anaphase-promoting complex platform subcomplex scaffold subunit Apc1)
- cut7 (kinesin-5 family plus-end directed microtubule motor, bimC subfamily Cut7)
- dad1 (DASH complex subunit Dad1)
- dad2 (DASH complex subunit Dad2)
- dad3 (DASH complex subunit Dad3)
- dad4 (DASH complex subunit Dad4)
- dad5 (DASH complex subunit Dad5)
- dam1 (DASH complex subunit Dam1)
- dhc1 (dynein heavy chain, minus-end directed microtubule motor Dhc1)
- dis1 (TOG/XMAP215 microtubule plus end tracking polymerase Dis1)
- dlc1 (dynein light chain Dlc1)
- duo1 (DASH complex subunit Duo1)
- gtb1 (gamma-tubulin)
- hht1 (histone H3 h3.1)
- hht2 (histone H3 h3.2)
- hht3 (histone H3 h3.3)
- hrk1 (haspin-like kinase Hrk1)
- hta1 (histone H2A alpha)
- hta2 (histone H2A beta)
- klp2 (kinesin-14 family minus-end directed microtubule motor Klp2)
- klp5 (kinesin-8 family plus-end directed microtubule motor Klp5)
- klp6 (kinesin-8 family plus-end directed microtubule motor Klp6)
- klp9 (kinesin-6 family microtubule motor protein Klp9)
- mad1 (mitotic spindle checkpoint protein Mad1)
- mal3 (microtubule-binding protein Mal3)
- mde4 (microtubule-site clamp monopolin complex subunit Mde4)
- mis12 (MIS12/MIND complex Mis12)
- mis13 (MIS12/MIND complex Mis13/Dsn1)
- mis14 (MIS12/MIND complex Mis14/Nsl1)
- mis20 (protein Mis20)
- mis4 (adherin Mis4)
- mis6 (centromere connector protein mis6)
- msd1 (microtubule-anchoring factor Msd1)
- mzt1 (putative mitotic spindle organizing protein Mzt1)
- nbl1 (borealin N terminal domain-containing protein)
- nda3 (beta-1 tubulin)
- ndc80 (protein Ndc80)
- nnf1 (MIS12/MIND complex subunit Nnf1)
- nsk1 (Clp1-interacting, microtubule plus-end binding Nsk1)
- nuc2 (anaphase-promoting complex TPR lobe subcomplex subunit Apc3)
- nuf2 (protein Nuf2)
- pcp1 (gamma tubulin complex linker, pericentrin/kendrin Pcp1)
- pds5 (sister chromatid cohesion factor Pds5)
- peg1 (CLASP family microtubule-associated protein)
- pic1 (INCENP-like protein Pic1)
- pkl1 (kinesin-14 family minus-end directed microtubule motor Pkl1)
- plo1 (Polo kinase Plo1)
- rad21 (mitotic cohesin complex non-SMC subunit Rad21)
- rad31 (E1 ubiquitin-activating protein Rad31)
- sgo1 (shugoshin Sgo1)
- sgo2 (shugoshin Sgo2)
- sos7 (protein sos7)
- spc19 (DASH complex subunit Spc19)
- spc24 (protein Spc24)
- spc34 (DASH complex subunit Spc34)
- spc7 (outer kinetochore KNL network protein, KNL-1 family member, blinkin, Spc7)
- swi6 (heterochromatin (HP1) family chromodomain protein Swi6)
- top1 (DNA topoisomerase I)
- wdr8 (WD repeat-containing protein)
- wip1 (CENP-W family protein Wip1)
